Organism: Homo sapiens
Source: Harmonizome dataset Sanger Dependency Map Cancer Cell Line Proteomics
Set type: cell line
Association: gene-cell line associations by differential expression of genes across cell lines
Measurement: protein expression by mass spectrometry

Higher abundance (100):
ABCB10, ABCE1, ADK, AIMP2, ALG5, ANKRD27, AP1G1, ARPC4, ASCC2, BDH1, CAB39, CAT, CDK9, CMSS1, CNRIP1, CTSG, CWC27, CYBA, DCAF7, DDX51, DHX16, DHX29, EEF1E1, EIF2B1, EIF3L,
EIF4A2, EMG1, EML6, ERCC6, FAH, FGF2, FKBP5, GAR1, GNPDA1, HAT1, HSD17B11, HSD17B12, HSPG2, IGSF3, INTS4, KCNAB2, KCNH1, KCP, KNTC1, LAMTOR3, LIG4, LMCD1, LOC100129636, LOC102723922, LOC105375357,
MAD2L1, MAN2B1, MAPK14, MRPS12, MRPS34, MT-ATP6, MYLK, NBAS, NDUFB6, NOL9, NSUN5, NUP85, NUP98, PARN, PDS5A, PDS5B, PEX11B, PFKL, PGM2, PREP, PRMT5, PRPF8, PSMG2, RBBP5, RHOG,
RNF213, RPF2, RPL3, RPL6, RPS9, RTTN, SAR1A, SEC24B, SLC25A10, STT3A, SYMPK, SYNGR1, TAGLN3, TMCO1, TRMT2A, UBE2D3, VAMP8, VPS25, WDR82, XAB2, XPO5, ZMAT2, ZNF22, ZNF292, ZW10

Lower abundance (98):
ACBD3, ACOX3, ACP2, ADH7, ANKS6, BCL7C, BRAT1, BTK, CAPNS1, CC2D1A, CCDC47, CDC73, CHRAC1, CNTRL, COX5A, CSTB, DHX37, DHX40, DIABLO, DNTTIP2, FBLL1, FLVCR1, FUBP3, GADD45GIP1, GLT8D1,
GNB2, GNPAT, GOLGA2, GOLGA7, HEATR3, HNF1A, HNRNPA2B1, HNRNPAB, HNRNPC, HNRNPH1, HNRNPH2, HNRNPH3, HNRNPLL, HNRNPM, KMT2A, LMNA, LOC101929615, LOC102724978, LYRM7, MARK2, MBD2, MFF, MNAT1, MRPL12, MRPL30,
MRPL32, MRPL44, MRPL46, MRPL53, MZT1, NDUFA5, NUMB, NUP43, PCBP3, PPAN, PPP1R12A, PRPF38A, PRPF4, PSAP, PSMC4, PSMD14, PSMD4, PTBP2, RALYL, RANBP9, RBM14, RBM6, RPGRIP1L, RPL14, RPL26,
RPL31, RPS10, RRP1B, SAFB, SEC13, SF3B4, SMARCB1, SMARCD2, SNRPE, SON, SPTLC1, SRSF10, SRSF3, TACO1, TATDN1, TDRKH, TMED1, UQCRH, URB1, VPS18, WTAP, YME1L1, ZNF638

Set: KY821
Link: https://cellmodelpassports.sanger.ac.uk/passports/SIDM00553
